PMC6969427-10020 2019 135 MOESM1 ESM.xlsx-COPD-IPF-Up-Regulated DIPs
Homo sapiens, Enrichr library Rummagene signatures

Study: PMC6969427
Set type: gene sets mined from supplementary tables of open-access papers
Resource: https://rummagene.com/

Labelled up (60):
CCBE1, ASB9, AFAP1L1, ATXN3, ANXA3, CDO1, ARAP2, EFCC1, BNIPL, ASPG, ARHGEF26, AJAP1, BAIAP2, ADGRB3, ADARB2, ABLIM1, ARHGEF10, MYRF, EVA1C, CRACDL, ADAMTS7, ZFTA, ALDH3B1, MTCL3, PALM2AKAP2,
ABI3BP, CDH13, AFF3, CACNA2D3, ARHGEF4, ALS2CL, ARHGEF2, ACTA1, CAB39L, CCDC85A, ADD1, B3GALNT1, BMP6, C1QTNF7, ANO1, CDKN1B, AJUBA, AGER, TMEM74B, CADM1, AHNAK, ADAMTSL3, BTNL9, ANKRD29, BFSP1,
CAV2, ABL2, ATP13A4, AFF1, ARHGAP29, AGTR1, CEP85L, CAV1, AKAP11, ATOH8
